Organism: Homo sapiens
Source: ChEA3 tissue library, upper GI
Content: genes co-expressed with the factor in samples of this tissue

Co-expressed genes (300):
CTD-2533K21.1, RP11-47G4.1, LAMTOR5P1, FAM86GP, RP4-728D4.3, RP3-522D1.2, NTN5, RP3-403A15.1, RPS7P15, NDUFA9P1, RAX2, GPR143, SNRPCP13, WDR55, RPL23AP55, SOHLH2, RP11-29H23.5, RPL21P133, POLN, TARS3, UVSSA, NOP56P2, ABCB7, CDK14, ZDHHC17,
ARGFX, RADX, ST7, KLHL27, ADRB3, RHD, RBM28, TENT2, COL26A1, NPHP3, CH17-248H7.3, SNAPC1, CH17-164J11.1, IMPDH1P10, SS18L1, TOGARAM1, DUXAP7, LIMS2, ZC3H11A, RP11-701I24.1, FBXO3, COX15, AQP11, CTD-2547L16.3, AMER3,
PEX3, INHCAP, LRRC3B, PCMTD1P2, RP11-44F21.4, CLMP, RP11-114G11.3, RP11-365D9.1, CHN2, ATP5PDP4, RP11-271C24.3, CTD-2021A8.3, SOX7, MED10, RP3-405J10.5, SNCAIP, C22orf39, HOXB4, RAB15, RPS10P28, KSR1, ADAMTS19, ZNF439, GPR37, NXPH4,
ZNF497, DDX42, AC009237.8, GGPS1, BCO2, MTRF1L, FNBP1P1, EIF1AXP1, SRPK2, ZNF962P, RP11-392P7.1, SERBP1P1, ARGLU1, C6orf120, SINHCAFP2, VCPIP1, SH3RF2, AC010240.2, U2AF1L4, AC138517.6, RP11-532L16.1, RP11-543B16.1, WFDC2, FSTL4, UBA52P3,
POR, ZNF783, KCNN3, MASP2, CEP120, SETD1B, SENP6, SLC6A8, ZNF613, AL590762.6, HECW2, DNAJC28, NPM1P39, NKAPD1, PLA2G15, AC000095.12, CYP27C1, RPL35P1, RPS20P35, TAF11, TRIM5, SLIRP-OT1, ANKRD16, KCTD9P4, GALNT1,
CD248, ATF6, RPEL1, FIP1L1, PREX2, AC005752.10, DDX51, BEST1, WDR20, PAOX, MRPL22, AC013399.3, RPL21P119, CLCN7, WDR25, RPL17P50, TIAL1, NEU3, LPAR4, GPR180, UBIAD1, FBXL20, RNASET2, SUMO4, ACMSD,
UBE2G2, STK35, NAP1L4P1, LYN, DNAJB4, ALDH5A1, WWC2, SEMA3D, MAPDA, ZNF141, NPM1P33, ZNF232, FGF18, AC004980.9, C5orf63, METTL2B, FBXL13, ALOX5, PRR5L, LRRC17, RP11-163E9.1, CHRNB3, RP11-377D9.1, LUC7L3, GTF2IRD1P1,
CCDC27, MTCO3P21, TMEM39A, RP11-1070A24.1, SIDT1, SLC71A1, UBE2O, RIF1, POFUT2, TRIP11, RP11-34P1.1, NPM1P36, MEIS3, PFN1P2, RPL32P3, DDX53, GMEB2, RP11-841C19.1, TTC39A, LANCL2, RP11-102M11.1, RP11-550C4.4, EEF1E1, TFF3, AC091493.1,
PANK2, EML4, GOLGA8J, FO538757.1, LGR4, RPL21P7, ATF7, CACNG8, ANAPC16, SNRPCP3, TM9SF3, UBE2Q2, AC004556.1, RIMKLA, SYNGR2, BCLAF3, AP000769.1, STK33P1, ACTR3C, ZNF236, AC073135.8, CICP6, AC093642.5, RP11-546M4.1, THUMPD1,
TNFSF11, RIN1, ZSWIM3, NBEA, DHRS12, HSPB9, KCNIP4, AC092569.2, DNAJC16, NAAA, RPL7AP60, BAHCC1, ALCAM, ZNF785, CLASP1, ZMYM4, GPRASP3P1, FN3K, HELLS, BLACE, ZNF347, RPL34P26, TCERG1, SCGB1A1, SLC52A2,
ARHGEF38, ITSN1, CTC-512J12.7, CEP70, SLC13A3, SEPTIN11, TMEM218, GLYR1, LRRC10, NPM3, EOLA1, AC092933.3, AP005901.1, MICALL2, SNRPA1, CDKN1B, FAM151B, RP11-820K3.2, SHROOM2, RPL7P7, RPS11P6, PPP3CB, RAB11FIP1, RP11-21G15.1, SYTL4,
RP11-678L1.1, ZNF667, RBSN, HCN1, USP29, SMG6, LIG4, PUM1, CENPH, NBR2, ADAMTSL2, MED14, KRT42P, HSPA12B, ASZ1, ABCB5, RNF115, ARHGAP33, ZNF562, TMEM145, NPIPB4, MPP7, DLC1, PHLPP2, RNMT

Transcription factor: ZNF248 (zinc finger protein 248)
